Pulmonary atresia with ventricular septal defect
Homo sapiens, Enrichr library Rare Diseases AutoRIF ARCHS4 Predictions

Set type: genes associated with a disease
Resource: https://amp.pharm.mssm.edu/geneshot/

Genes (200):
SEMA4G, HSD17B6, OGFR, HPD, ACSL4, ITIH2, MST1, HYAL1, GJB1, ABTB2, GCKR, KNG1, AKR1C4, SLCO1B1, FMO5, GLYCTK, ABCG8, ARHGEF10L, TMEM63B, ITIH3, POR, ORM1, APOC1, CFHR4, AMPD3,
ABCD1, SERPINA11, GAA, TNIP1, NUCB1, ORM2, PRODH2, F11, MLXIPL, C4A, CYP2E1, FGB, SERPINA3, APOB, ABCC2, SAA4, HGD, IER3, DHX58, C4BPA, HAO1, AHSG, CFHR2, F13B, PIM3,
ACOD1, SEC16B, CCL3L3, XXBAC-BPG116M5.17, ASGR2, FGA, ADH1A, NFKB2, AGXT, SOD2, IL1RN, ABCB11, IL27, GYS2, F7, TDO2, BHMT2, HP, SERPIND1, C2, OSGIN1, HNF4A, SPHK1, SOCS3, GRAMD1A,
GLUD1, AMDHD1, KMO, CYP4A11, ASGR1, ADORA2A, OASL, VTN, ADH6, SERPINC1, ASL, RRBP1, HGFAC, MTND4P20, DPYS, MAT1A, HPR, MST1P2, FGL1, SERPINA5, INSIG1, PC, UROC1, FGG, C8B,
AGT, PFKFB3, PCYT2, TOM1, ALDH4A1, CD274, PPP6R2, APOH, NIPAL4, C4B_2, PLAUR, RNF19B, SERPINF2, TF, PAH, SLC38A3, FCAMR, ANGPTL3, UGT2B10, CLCF1, BCL3, FTCD, SERPINA7, ATRN, F2,
ACSM5, SBNO2, DOT1L, C4B, CYP2C8, SLAMF7, UGT2B4, ITIH1, HPX, F5, SLC39A14, MMP19, C8A, TMPRSS6, MBL2, CP, CFHR3, F9, HPN, RP5-966M1.6, EPOP, MOGS, SRC, ACOX2, A1CF,
INHBC, AMBP, SERPINA4, APOA5, ALB, C3P1, SPSB1, TJP2, SELENOP, C6, SLC2A2, A2M, CPB2, NINJ1, UGT2B7, CFB, CYP2C9, ANG, IGFBP1, SOCS1, SLC22A7, APOC4-APOC2, ITIH4, APOM, SLC22A1,
MSC, C2orf72, UGT1A4, EHD1, CFI, EPHX1, CFHR5, BAAT, TICAM1, C3, SERPINA1, ABCB4, PROC, C9, AFM, GPR84, ARG1, TRAF1, ZC3H12A, G6PC1, AOX1, TRIP10, NECTIN2, PLG, CYP2D6
